# GOBP_LIPOPHAGY

Organism: Homo sapiens
Source: MSigDB 2026.2.Hs, GO biological process

lipophagy

Members (8):
- SPTLC2 (serine palmitoyltransferase long chain base subunit 2)
- AUP1 (AUP1 lipid droplet regulating VLDL assembly factor)
- SPTLC1 (serine palmitoyltransferase long chain base subunit 1)
- SPART (spartin)
- ADRB2 (adrenoceptor beta 2)
- RAB7A (RAB7A, member RAS oncogene family)
- PDZD8 (PDZ domain containing 8)
- HTT (huntingtin)

Exact source: GO:0061724
